# sebaceous gland neoplasm

Organism: Mus musculus
Source: Alliance of Genome Resources disease annotations
Evidence codes: IEA electronic annotation

New abnormal growth of tissue in the SEBACEOUS GLANDS.

Associated genes (1):
- Cdkn1a (cyclin dependent kinase inhibitor 1A): marker via orthology, IEA based on CDKN1A (Hsa)

Further genes annotated to more specific terms (3):
Fhit, Mlh1, Msh2

Identifier: DOID:5759
Synonyms: sebaceous gland neoplasms; sebaceous neoplasm
Parent terms: is a skin benign neoplasm; is a sebaceous gland disease
Child terms with annotated genes: Muir-Torre syndrome (3)
